presumptive rhombomere 4
Danio rerio, Alliance of Genome Resources curated wild-type expression

Embryonic structure, part of the neural keel, that gives rise to rhombomere 4.

Identifier: ZFA:0001212
Parent terms: is a anatomical entity; is a embryonic structure; part of hindbrain neural keel
Aspect: zebrafish anatomy

Genes expressed here (51):
- ascl1b (achaete-scute family bHLH transcription factor 1b): (Segmentation:5-9 somites, RNA in situ) PMID:7813774
- auts2a (activator of transcription and developmental regulator AUTS2 a): (Segmentation:5-9 somites, RNA in situ) PMID:28626003
- auts2b (activator of transcription and developmental regulator AUTS2 b): (Segmentation:5-9 somites, RNA in situ) PMID:28626003
- chrd (chordin): (Segmentation:1-4 somites, RNA in situ) PMID:9441687
- crabp2a (cellular retinoic acid binding protein 2, a): (Segmentation:5-9 somites, RNA in situ) PMID:22619388
- cyp26b1 (cytochrome P450 family 26 subfamily B member 1): (Segmentation:1-4 somites, RNA in situ) PMID:17164423; (Segmentation:1-4 somites, RNA in situ) PMID:29496480; 1 more
- cyp26c1 (cytochrome P450 family 26 subfamily C member 1): (Segmentation:1-4 somites, RNA in situ) PMID:17164423; (Segmentation:1-4 somites, RNA in situ) PMID:15979416; 8 more
- dla (deltaA): (Gastrula:Bud, RNA in situ) PMID:40228713
- dtnba (dystrobrevin, beta a): (Segmentation:5-9 somites, RNA in situ) PMID:18042440
- dusp2 (dual specificity phosphatase 2): (Segmentation:5-9 somites, RNA in situ) PMID:29544468; (Segmentation:5-9 somites, RNA in situ) PMID:29945667; 1 more
- dusp6 (dual specificity phosphatase 6): (Segmentation:5-9 somites, RNA in situ) PMID:29945667; (Segmentation:5-9 somites, RNA in situ) PMID:29544468
- ebf2 (EBF transcription factor 2): (Segmentation:1-4 somites, RNA in situ) PMID:9784615; (Gastrula:Bud, RNA in situ) PMID:9784615
- efnb2a (ephrin B2a): (Segmentation:5-9 somites, RNA in situ) PMID:16102743; (Segmentation:5-9 somites, RNA in situ) PMID:16611693
- egr2b (early growth response 2b): (Segmentation:5-9 somites, RNA in situ) PMID:29945667
- epha7 (eph receptor A7): (Segmentation:5-9 somites, RNA in situ) PMID:8806819
- etv5b (ETS variant transcription factor 5b): (Segmentation:1-4 somites, RNA in situ) PMID:19874812
- fbrsl1 (fibrosin like 1): (Segmentation:1-4 somites, RNA in situ) PMID:28626003; (Segmentation:5-9 somites, RNA in situ) PMID:28626003
- fgf3 (fibroblast growth factor 3): (Segmentation:1-4 somites, RNA in situ) PMID:15175248; (Segmentation:1-4 somites, RNA in situ) PMID:21787765; 10 more
- fgf8a (fibroblast growth factor 8a): (Gastrula:Bud, RNA in situ) PMID:9609821; (Gastrula:Bud, RNA in situ) PMID:17708537; 15 more
- fgfr2 (fibroblast growth factor receptor 2): (Segmentation:5-9 somites, RNA in situ) PMID:19007769
- gbx1 (gastrulation brain homeobox 1): (Segmentation:1-4 somites, RNA in situ) PMID:29945667
- her4.1 (hairy-related 4, tandem duplicate 1): (Gastrula:Bud, RNA in situ) PMID:40228713
- hoxb1a (homeobox B1a): (Gastrula:Bud, RNA in situ) PMID:40228713; (Gastrula:Bud, RNA in situ) PMID:19014486; 15 more
- hoxb1b (homeobox B1b): (Gastrula:Bud, RNA in situ) PMID:11493564; (Gastrula:Bud, RNA in situ) PMID:28623229
- hoxb2a (homeobox B2a): (Segmentation:1-4 somites, RNA in situ) PMID:9425135
- id2a (inhibitor of DNA binding 2a): (Segmentation:5-9 somites, RNA in situ) PMID:16252281
- irx3a (iroquois homeobox 3a): (Segmentation:1-4 somites, RNA in situ) PMID:16217788
- irx7 (iroquois homeobox 7): (Segmentation:1-4 somites, RNA in situ) PMID:15175248; (Segmentation:5-9 somites, RNA in situ) PMID:15175248
- lratb.1 (lecithin retinol acyltransferase b, tandem duplicate 1): (Segmentation:5-9 somites, RNA in situ) PMID:17098734
- meis1b (Meis homeobox 1 b): (Segmentation:5-9 somites, RNA in situ) PMID:11684652; (Segmentation:1-4 somites, RNA in situ) PMID:11684652
- meis2a (Meis homeobox 2a): (Segmentation:5-9 somites, RNA in situ) PMID:11684652; (Segmentation:1-4 somites, RNA in situ) PMID:11684652
- meis3 (myeloid ecotropic viral integration site 3): (Segmentation:1-4 somites, RNA in situ) PMID:11684652
- mych (myelocytomatosis oncogene homolog): (Segmentation:1-4 somites, RNA in situ) PMID:18446220
- neurog1 (neurogenin 1): (Segmentation:1-4 somites, RNA in situ) PMID:21586122; (Segmentation:1-4 somites, RNA in situ) PMID:15169758; 2 more
- nr2f5 (nuclear receptor subfamily 2, group F, member 5): (Segmentation:5-9 somites, RNA in situ) PMID:22836912; (Segmentation:1-4 somites, RNA in situ) PMID:22836912
- pax3a (paired box 3a): (Segmentation:1-4 somites, RNA in situ) PMID:18417109; (Segmentation:5-9 somites, RNA in situ) PMID:18417109
- pax3b (paired box 3b): (Segmentation:5-9 somites, RNA in situ) PMID:18417109
- pcdh19 (protocadherin 19): (Segmentation:5-9 somites, RNA in situ) PMID:19757381
- pou5f3 (POU domain, class 5, transcription factor 3): (Segmentation:5-9 somites, RNA in situ) PMID:7669688; (Segmentation:1-4 somites, RNA in situ) PMID:7669688; 2 more
- ppp1r14ab (protein phosphatase 1, regulatory (inhibitor) subunit 14Ab): (Segmentation:1-4 somites, RNA in situ) PMID:21787765
- rarga (retinoic acid receptor gamma a): (Segmentation:5-9 somites, RNA in situ) PMID:17195188
- sema3d (sema domain, immunoglobulin domain (Ig), short basic domain, secreted, (semaphorin) 3D): (Segmentation:5-9 somites, RNA in situ) PMID:16860789
- sox11b (SRY-box transcription factor 11b): (Segmentation:1-4 somites, RNA in situ) PMID:10741422
- sox3 (SRY-box transcription factor 3): (Gastrula:Bud, RNA in situ) PMID:31520602
- spry1 (sprouty homolog 1, antagonist of FGF signaling (Drosophila)): (Segmentation:1-4 somites, RNA in situ) PMID:21177344; (Segmentation:1-4 somites, RNA in situ) PMID:29496480; 2 more
- spry2 (sprouty RTK signaling antagonist 2): (Segmentation:5-9 somites, RNA in situ) PMID:24008197; (Segmentation:5-9 somites, RNA in situ) PMID:21177344; 2 more
- spry4 (sprouty homolog 4 (Drosophila)): (Segmentation:1-4 somites, RNA in situ) PMID:21177344
- tshz3a (teashirt zinc finger homeobox 3a): (Segmentation:5-9 somites, RNA in situ) PMID:21714061
- tshz3b (teashirt zinc finger homeobox 3b): (Segmentation:1-4 somites, RNA in situ) PMID:21714061
- uncx4.1 (Unc4.1 homeobox (C. elegans)): (Gastrula:Bud, RNA in situ) PMID:31193955
- znf703 (zinc finger protein 703): (Segmentation:1-4 somites, RNA in situ) PMID:25516974
